Set: HCC1395
Species: Homo sapiens
Database: Enrichr library DepMap WG CRISPR Screens Sanger CellLines 2019
Set type: genes whose CRISPR knockout reduces the fitness of a cancer cell line
Resource: https://depmap.org/

Genes (223):
NAT2, CFAP20, MORC2, CD86, RAP1B, RB1CC1, STYX, PRAMEF7, OBP2B, MINDY2, ZNF273, TEKT4, DNAJA1, CCDC38, YY1, CHP1, RIF1, PRR23B, TECR, SCYL1, COG8, VPS4A, KCTD9, RCOR1, ZMAT5,
PCDH11X, TXNL1, MIA2, TOMM7, CRIPT, EXOSC1, GKAP1, ATP5PB, PPP1CA, PRCC, YEATS4, LMNA, TM4SF20, FAM133B, EAPP, BUD13, RANBP2, CCDC144NL, TIMM22, WFDC9, CDK12, POC1B-GALNT4, LUC7L2, NBAS, GMNN,
EAF1, EMC1, CCNB1, ARPC5, FAAP24, SMAD4, TRIM38, GSK3B, ADH5, TRIM9, SERINC4, NOMO1, ARMCX3, VRK1, UBC, BDP1, MCPH1, ZMAT2, H2AB1, YWHAE, RILP, HMGN2, GOLT1B, TRA2B, GLE1,
COX6B1, USP1, SGK1, CDCA5, SCGB1C1, COXFA4, NDUFB10, RFPL4A, NCOA4, TMPO, HEPN1, RPS27L, KRTAP9-2, TPI1, C6orf62, GAN, TTC19, BPNT2, CCDC152, TACC3, CCNC, CHST8, ZNF573, SKAP2, MIX23,
NFKBIE, NAA38, PDE6H, SNAP91, ATF2, ATG4C, FTH1, MRPL38, RIOK3, CCL1, TIMM23, COX20, PPP4R3A, PRKAG1, PIGY, MRPS2, P4HA1, SRF, UGT1A9, ZNF429, METTL15, KANSL1, HSBP1, LCE2B, TCEAL7,
DNAJC9, POTEG, PDCL3, RAB1B, ELOVL4, FCER1A, SPANXA2, CSTF1, NUP42, CMC1, TIAL1, XPOT, NFYA, SPESP1, HPF1, SKA3, SSH1, ASNS, ANAPC15, LIAS, LGSN, SDHD, PSMC5, SLC22A5, NFATC2IP,
HMGN5, VCX, METAP1, HUS1, ZNF431, MAD2L1BP, RBM48, VPS37A, ZNF382, COG3, LCN15, NDUFC2, APIP, SAT2, NDUFB7, CKS2, NT5DC1, SAR1A, PIK3CB, RWDD4, IGLON5, ZNF790, UBE2S, FAM185A, MRPL17,
RTRAF, C1orf52, USP14, DDX3X, RUMY4, KRTAP4-6, EEF2KMT, MGAT4C, BORA, MRPS22, MRPL28, H2BC21, VPS16, RALBP1, TIMM29, ST13, PRAMEF22, C8orf33, SPAG5, ZNF705D, C1orf146, ANKRD36, LRRC37A3, TRAIP, CENATAC,
H3C15, HGS, UFC1, DEFB103B, PSME3, ZNF212, TRAPPC13, SEC16A, RFC1, ZNF791, MED29, KIF20A, RSAD1, NOC4L, UBE3D, RPS19BP1, MRPL41, IFIT5, TEFM, CXCL11, UBE2D2, LYPD2, H2BC5
